Set: cadmium induces dna synthesis and proliferation in macrophages
Species: Homo sapiens
Database: Harmonizome dataset Biocarta Pathways
Link: http://cgap.nci.nih.gov/Pathways/BioCarta/h_cdMacPathway
Set type: pathway
Association: protein-pathway associations from curated pathways
Measurement: association by literature curation

Genes (16):
PRKCB, HRAS, MYC, RAF1, PLCB1, MAPK3, MAP2K1, PRKCA, NFKBIA, MAP2K2, CUZD1, RELA, FOS, JUN, MAPK1, TNF
